Organism: Homo sapiens
Source: miEAA, NPInter mature

microRNAs (31):
- hsa-miR-106a-3p
- hsa-miR-106b-3p
- hsa-miR-134-5p
- hsa-miR-20b-3p
- hsa-miR-221-3p
- hsa-miR-223-3p
- hsa-miR-30b-3p
- hsa-miR-30d-3p
- hsa-miR-30e-3p
- hsa-miR-3118
- hsa-miR-3129-5p
- hsa-miR-3167
- hsa-miR-326
- hsa-miR-330-3p
- hsa-miR-3529-5p
- hsa-miR-369-3p
- hsa-miR-370-3p
- hsa-miR-374c-5p
- hsa-miR-377-3p
- hsa-miR-379-3p
- hsa-miR-382-5p
- hsa-miR-433-3p
- hsa-miR-495-3p
- hsa-miR-519d-3p
- hsa-miR-526b-3p
- hsa-miR-5688
- hsa-miR-582-3p
- hsa-miR-6504-3p
- hsa-miR-655-3p
- hsa-miR-876-5p
- hsa-miR-93-3p

microRNA set: EMC7
